Gene class: Favorable prognostic genes in Rectum Adenocarcinoma (TCGA)
Species: Homo sapiens
Database: Human Protein Atlas

Genes (390):
- ABCB10: (potential, p 9.21e-4)
- ABHD18: (potential, p 5.22e-5)
- ACTR8: (potential, p 1.74e-4)
- ALG10: (potential, p 1.88e-5)
- ALPK1: (potential, p 7.25e-4)
- AMER1: (potential, p 1.14e-5)
- AMT: (potential, p 2.59e-4)
- ANAPC4: (potential, p 1.74e-4)
- ANAPC5: (validated, p 3.51e-4)
- ANKRD27: (potential, p 9.70e-5)
- ANKRD49: (potential, p 5.22e-4)
- ANKS1A: (potential, p 6.22e-4)
- APAF1: (potential, p 8.58e-4)
- API5: (potential, p 4.60e-4)
- APPL2: (potential, p 5.67e-4)
- ARFGEF2: (potential, p 3.99e-4)
- ARHGEF3: (potential, p 9.02e-5)
- ARL14EP: (potential, p 8.75e-4)
- ARL17A: (potential, p 1.00e-4)
- ARVCF (ARVCF delta catenin family member): (potential, p 5.17e-4)
- ASB13: (potential, p 6.49e-4)
- ATF7IP2: (potential, p 8.64e-5)
- ATL2: (potential, p 4.46e-4)
- ATM: (potential, p 7.18e-4)
- ATP10B: (potential, p 8.89e-4)
- ATP8A1: (potential, p 1.11e-4)
- ATXN7L2: (potential, p 5.47e-4)
- AXIN1: (potential, p 4.32e-4)
- AXIN2: (potential, p 1.89e-4)
- B3GALT9: (potential, p 7.26e-4)
- BBS7: (potential, p 9.56e-4)
- BCKDHB: (potential, p 2.29e-4)
- BCL2L14: (potential, p 6.83e-6)
- BEND7: (potential, p 3.94e-4)
- BFAR: (potential, p 1.46e-4)
- BKGD: (potential, p 9.51e-5)
- BLM: (potential, p 3.17e-5)
- BLTP3A: (potential, p 4.81e-4)
- BOD1: (potential, p 2.82e-4)
- BRCA1: (potential, p 7.38e-5)
- BRCC3: (potential, p 1.34e-4)
- BRD8: (potential, p 2.57e-4)
- BTNL3: (potential, p 2.86e-4)
- C2orf15: (potential, p 7.75e-5)
- C6orf120 (chromosome 6 open reading frame 120): (potential, p 2.04e-4)
- C6orf132 (chromosome 6 open reading frame 132): (potential, p 3.02e-4)
- C7: (potential, p 4.64e-4)
- CAAP1: (potential, p 7.04e-4)
- CAPN13: (potential, p 8.22e-4)
- CASP6 (caspase 6): (potential, p 4.80e-4)
- CBFA2T2: (potential, p 7.59e-5)
- CBR4: (potential, p 9.89e-4)
- CCDC14: (potential, p 3.62e-4)
- CCDC191: (potential, p 5.24e-4)
- CCNC: (potential, p 8.68e-4)
- CCNG2: (potential, p 2.57e-5)
- CD24: (potential, p 8.25e-4)
- CD27: (potential, p 7.76e-4)
- CDHR1 (cadherin related family member 1): (potential, p 6.03e-5)
- CEBPZ: (potential, p 2.48e-4)
- CEP41: (potential, p 6.64e-4)
- CEP44 (centrosomal protein 44): (potential, p 2.38e-4)
- CEP57: (potential, p 2.69e-4)
- CEP95: (potential, p 7.32e-5)
- CFAP263: (potential, p 5.88e-5)
- CLCC1 (chloride channel CLIC like 1): (potential, p 1.41e-4)
- CLIC1: (potential, p 6.27e-4)
- CLP1: (potential, p 3.67e-4)
- CMTR1: (potential, p 4.08e-4)
- CNNM4 (cyclin and CBS domain divalent metal cation transport mediator 4): (potential, p 9.58e-4)
- CNOT10: (potential, p 5.57e-4)
- COQ8A: (potential, p 9.14e-4)
- COX11: (potential, p 4.34e-5)
- CRACD: (potential, p 2.65e-4)
- CRBN: (potential, p 1.04e-5)
- CREBZF: (potential, p 1.56e-4)
- CSE1L: (potential, p 8.00e-4)
- CSPP1: (potential, p 3.56e-4)
- CSTF3: (potential, p 5.53e-4)
- CTTNBP2NL: (potential, p 7.68e-5)
- CUL5: (potential, p 8.14e-4)
- CYB5R5: (potential, p 1.48e-4)
- CYP2B6: (potential, p 2.17e-4)
- DCP1A: (potential, p 5.77e-4)
- DDX20: (potential, p 2.46e-4)
- DDX3X: (potential, p 9.09e-4)
- DHX35: (potential, p 5.77e-4)
- DIO3: (potential, p 8.86e-4)
- DKC1: (potential, p 6.10e-4)
- DMTF1: (potential, p 5.14e-4)
- DNAAF2: (potential, p 8.18e-4)
- DNAJA3: (potential, p 7.23e-4)
- DOCK2 (dedicator of cytokinesis 2): (potential, p 9.58e-4)
- DPH5: (potential, p 7.72e-4)
- DPH7: (potential, p 3.46e-4)
- DTX4: (potential, p 7.52e-4)
- DUSP18: (potential, p 8.13e-4)
- DYNC2LI1: (potential, p 2.45e-4)
- EEFSEC: (potential, p 2.21e-4)
- EFCAB13: (validated, p 5.07e-4)
- EIF4B: (potential, p 4.37e-4)
- ELP1: (potential, p 1.93e-4)
- EMSY: (potential, p 5.60e-4)
- ENGASE: (potential, p 6.34e-5)
- ENSG00000249209: (potential, p 5.71e-4)
- ENSG00000268750: (potential, p 8.41e-4)
- ENSG00000283201: (potential, p 4.01e-5)
- ENSG00000284956: (potential, p 8.67e-6)
- ENSG00000285827: (potential, p 6.69e-4)
- ERCC6L: (potential, p 8.43e-4)
- ERI2: (potential, p 2.20e-4)
- ESCO2: (potential, p 2.79e-5)
- EXOSC5: (potential, p 6.82e-4)
- FAAH2: (potential, p 2.47e-4)
- FAM217B: (potential, p 9.77e-4)
- FANCF: (potential, p 1.00e-4)
- FASTKD3: (potential, p 7.86e-6)
- FBXL20: (potential, p 3.60e-4)
- FBXL4: (potential, p 5.43e-4)
- FCHO1: (potential, p 1.81e-4)
- FITM2: (potential, p 6.95e-4)
- FNBP1L: (potential, p 5.02e-6)
- FRK: (potential, p 8.81e-4)
- FRYL: (potential, p 7.14e-4)
- GAPVD1 (GTPase activating protein and VPS9 domains 1): (potential, p 7.06e-4)
- GAR1: (potential, p 9.06e-5)
- GARIN5A: (potential, p 4.51e-4)
- GATC: (potential, p 5.03e-4)
- GATD1: (potential, p 3.25e-4)
- GCLC: (potential, p 9.49e-4)
- GGNBP2: (potential, p 9.76e-4)
- GHDC: (potential, p 2.69e-5)
- GLCE: (potential, p 9.56e-4)
- GLYATL1: (potential, p 1.50e-5)
- GPATCH1 (G-patch domain containing 1): (potential, p 5.75e-4)
- GPR160: (potential, p 5.75e-4)
- GRAMD2A: (potential, p 4.95e-4)
- GSTCD: (potential, p 1.83e-4)
- GTF2H3: (potential, p 7.88e-4)
- GVQW3: (potential, p 5.24e-5)
- HACL1: (potential, p 6.53e-6)
- HEATR1: (potential, p 5.05e-4)
- HEATR3 (HEAT repeat containing 3): (potential, p 5.34e-4)
- HEMK2: (potential, p 1.40e-4)
- HENMT1: (potential, p 9.52e-4)
- HINFP: (potential, p 3.26e-4)
- HMGXB4: (potential, p 9.27e-6)
- HOOK2: (potential, p 4.35e-4)
- IARS1: (potential, p 3.86e-4)
- ICE1: (potential, p 8.64e-4)
- IGHJ5: (potential, p 4.54e-4)
- IGLV4-69: (potential, p 5.83e-4)
- IGLV5-37: (potential, p 3.55e-4)
- IHH: (potential, p 2.78e-4)
- INPP5J: (potential, p 2.25e-4)
- INVS: (potential, p 9.99e-4)
- IQCB1: (validated, p 1.15e-4)
- IRAK1BP1: (potential, p 4.01e-4)
- ISCA1: (potential, p 8.27e-4)
- JOSD1: (potential, p 2.11e-4)
- KAT2A: (potential, p 1.27e-4)
- KDM1B: (potential, p 1.01e-4)
- KIAA1958: (potential, p 9.53e-5)
- KIF12: (potential, p 4.79e-4)
- KIF3B (kinesin family member 3B): (potential, p 3.93e-4)
- KIT: (potential, p 3.33e-4)
- KPNB1: (potential, p 6.42e-4)
- LETMD1: (potential, p 1.51e-4)
- LGALS2: (potential, p 4.72e-4)
- LGALS9C: (potential, p 2.94e-4)
- LHFPL5: (potential, p 8.01e-4)
- LIG3: (potential, p 9.51e-4)
- LIPT1: (potential, p 2.85e-4)
- LPIN3: (potential, p 9.09e-4)
- LRATD1: (potential, p 7.28e-5)
- LRIG2: (potential, p 9.30e-4)
- LRRC75A: (potential, p 6.09e-4)
- LY6G5B: (potential, p 3.36e-4)
- MAB21L3: (potential, p 3.62e-4)
- MACIR: (potential, p 9.09e-4)
- MACROD2: (validated, p 5.55e-5)
- MAPKAPK5: (potential, p 8.11e-4)
- MAT2B: (potential, p 4.59e-5)
- MATR3: (potential, p 8.90e-4)
- MBTD1: (potential, p 1.12e-4)
- MCTS2: (potential, p 1.78e-5)
- MED24: (potential, p 1.49e-4)
- MED7: (potential, p 4.09e-4)
- METTL2A: (potential, p 3.69e-4)
- METTL6: (potential, p 1.43e-4)
- MFSD8: (potential, p 1.92e-4)
- MIEF1: (potential, p 1.15e-4)
- MMS22L: (potential, p 3.58e-5)
- MOCS3: (potential, p 6.93e-5)
- MRE11: (potential, p 4.59e-5)
- MRI1: (potential, p 8.29e-4)
- MRPL11: (potential, p 2.87e-4)
- MRPS35: (potential, p 9.43e-4)
- MSL1: (potential, p 2.25e-4)
- MTMR4: (potential, p 5.19e-4)
- MYC (MYC proto-oncogene, bHLH transcription factor): (potential, p 1.57e-4)
- NAA25: (potential, p 1.50e-4)
- NAPEPLD: (potential, p 9.54e-4)
- NAT2: (potential, p 1.24e-4)
- NBPF26: (potential, p 3.14e-4)
- NCR3LG1: (potential, p 1.13e-5)
- NDUFB5: (potential, p 5.61e-4)
- NEU3: (potential, p 9.29e-5)
- NEURL2: (potential, p 1.13e-5)
- NFE2L3: (potential, p 9.10e-4)
- NFKB1 (nuclear factor kappa B subunit 1): (potential, p 3.66e-4)
- NFRKB: (potential, p 4.64e-4)
- NHLRC1: (potential, p 7.78e-4)
- NLE1: (potential, p 3.68e-5)
- NOL11: (potential, p 3.59e-4)
- NUDT16: (potential, p 2.98e-4)
- NUDT21 (nudix hydrolase 21): (potential, p 9.37e-4)
- NUP133: (potential, p 3.71e-4)
- NUP54: (potential, p 1.05e-4)
- OMA1: (potential, p 4.00e-4)
- ORC1: (potential, p 4.29e-4)
- ORC3: (potential, p 1.22e-5)
- ORC4: (potential, p 2.48e-5)
- OXER1: (potential, p 6.76e-4)
- OXSM (3-oxoacyl-ACP synthase, mitochondrial): (potential, p 9.26e-4)
- PAAF1: (potential, p 6.40e-5)
- PAICS: (potential, p 2.73e-4)
- PARS2 (prolyl-tRNA synthetase 2, mitochondrial): (potential, p 2.74e-5)
- PDSS2: (potential, p 1.77e-5)
- PHOSPHO2 (phosphatase, orphan 2): (potential, p 3.54e-4)
- PHYH (phytanoyl-CoA 2-hydroxylase): (potential, p 3.44e-4)
- PID1: (potential, p 5.47e-4)
- PLA2G12A: (potential, p 7.39e-4)
- PNN: (potential, p 7.38e-4)
- PNPLA4: (potential, p 7.34e-4)
- PPFIBP2: (potential, p 1.55e-4)
- PPP1R14C (protein phosphatase 1 regulatory inhibitor subunit 14C): (potential, p 9.64e-4)
- PRELID3B: (potential, p 1.48e-4)
- PRR5L: (potential, p 2.33e-4)
- PTBP3: (potential, p 1.34e-5)
- PTCD3: (potential, p 1.69e-4)
- QSER1: (potential, p 7.04e-5)
- RAD52: (potential, p 7.14e-4)
- RBL2: (potential, p 7.48e-4)
- RBSN: (validated, p 6.66e-4)
- REPS2: (potential, p 9.29e-4)
- RFFL: (potential, p 8.03e-4)
- RFXAP: (potential, p 1.69e-4)
- RHNO1: (potential, p 4.38e-4)
- RIDA: (potential, p 7.96e-4)
- RIN1: (potential, p 2.97e-5)
- RIOX2 (ribosomal oxygenase 2): (potential, p 5.46e-4)
- RNPC3: (potential, p 3.18e-4)
- RPGRIP1L: (potential, p 4.08e-4)
- RPL14: (potential, p 1.20e-4)
- RPL19: (potential, p 8.11e-5)
- RPL9: (potential, p 4.70e-5)
- RPS10: (potential, p 3.91e-4)
- RPS13: (potential, p 9.09e-4)
- RPS18 (ribosomal protein S18): (potential, p 4.64e-4)
- RPS23 (ribosomal protein S23): (potential, p 6.24e-4)
- RPS3: (potential, p 1.03e-5)
- RPS7 (ribosomal protein S7): (potential, p 5.78e-4)
- RSL1D1: (potential, p 5.20e-4)
- RWDD2A: (potential, p 2.98e-4)
- RXYLT1: (potential, p 4.85e-7)
- SANBR: (potential, p 3.77e-4)
- SCAI: (potential, p 3.50e-5)
- SDHAF3: (potential, p 2.71e-4)
- SDR42E1: (potential, p 1.31e-4)
- SFI1: (potential, p 5.72e-6)
- SFMBT1: (potential, p 8.40e-4)
- SFR1: (validated, p 4.69e-5)
- SFXN2: (potential, p 1.61e-4)
- SHLD2: (validated, p 4.21e-4)
- SHPRH (SNF2 histone linker PHD RING helicase): (validated, p 1.55e-5)
- SIRT5: (potential, p 6.21e-7)
- SLC22A4: (potential, p 6.47e-4)
- SLC25A51: (potential, p 5.28e-4)
- SMG1: (potential, p 1.53e-4)
- SMIM11 (small integral membrane protein 11): (potential, p 3.26e-4)
- SOS1: (potential, p 9.90e-4)
- SPATA25: (potential, p 1.69e-5)
- SPSB3: (potential, p 7.31e-4)
- SPTY2D1: (potential, p 3.08e-4)
- SRPK1: (potential, p 2.85e-4)
- SS18L1: (potential, p 9.47e-4)
- STK38: (potential, p 3.60e-5)
- STX17: (potential, p 4.11e-4)
- TAF1D: (potential, p 1.44e-4)
- TAF4B: (potential, p 5.06e-4)
- TBC1D5: (potential, p 6.21e-4)
- TBL3: (potential, p 3.88e-4)
- TC2N: (potential, p 7.29e-4)
- TCEANC2 (transcription elongation factor A N-terminal and central domain containing 2): (potential, p 4.60e-4)
- TDP1: (potential, p 3.43e-4)
- TFDP2: (potential, p 1.93e-4)
- TG: (potential, p 1.31e-5)
- THAP12: (potential, p 7.20e-4)
- THAP6: (potential, p 1.03e-4)
- THYN1: (potential, p 3.22e-5)
- TIGD2: (potential, p 4.47e-4)
- TIGD6: (potential, p 3.09e-4)
- TLN2: (potential, p 7.92e-4)
- TMCC3: (potential, p 5.17e-4)
- TMEM161B (transmembrane protein 161B): (potential, p 7.84e-4)
- TMEM186: (potential, p 7.09e-4)
- TMEM192 (transmembrane protein 192): (potential, p 4.69e-4)
- TMEM218: (potential, p 9.03e-4)
- TMEM98: (potential, p 3.88e-4)
- TOMM70: (potential, p 1.35e-4)
- TOP2B: (potential, p 9.51e-5)
- TOPBP1: (potential, p 7.14e-4)
- TRAF6: (potential, p 7.16e-4)
- TRIM34: (potential, p 4.11e-4)
- TRIM5: (potential, p 2.68e-5)
- TRMT10C: (potential, p 2.93e-4)
- TRMT13: (potential, p 9.17e-5)
- TRPC4AP: (potential, p 6.92e-5)
- TRPM6: (potential, p 2.86e-4)
- TSEN2: (potential, p 6.53e-4)
- TTC12: (potential, p 1.16e-5)
- TTC14: (potential, p 5.58e-4)
- TTC39B: (potential, p 4.64e-4)
- TWNK: (potential, p 9.72e-4)
- TYW1B: (potential, p 6.67e-4)
- UBA3: (potential, p 8.30e-4)
- UBE3D: (potential, p 2.23e-5)
- UBP1: (potential, p 2.66e-4)
- UNG (uracil DNA glycosylase): (potential, p 7.28e-4)
- URI1: (potential, p 9.96e-6)
- USP49: (potential, p 4.94e-4)
- VHL: (potential, p 8.78e-4)
- WASHC2A: (potential, p 5.94e-4)
- WDR3: (potential, p 1.73e-4)
- WDR48: (potential, p 5.36e-5)
- WDR59: (potential, p 6.61e-4)
- WDR70: (potential, p 6.69e-4)
- WDR90 (WD repeat domain 90): (potential, p 9.10e-4)
- WSB1: (potential, p 8.05e-4)
- XRCC6: (potential, p 7.10e-4)
- YTHDC2: (potential, p 6.52e-4)
- ZBED4: (potential, p 4.60e-4)
- ZBED5: (potential, p 5.69e-4)
- ZBED8: (potential, p 1.33e-4)
- ZBTB26: (potential, p 1.09e-4)
- ZBTB44: (potential, p 3.31e-4)
- ZC3H12D: (validated, p 1.73e-4)
- ZCCHC4: (potential, p 4.65e-4)
- ZDHHC23: (potential, p 1.54e-5)
- ZFP30 (ZFP30 zinc finger protein): (potential, p 2.59e-4)
- ZKSCAN8: (potential, p 6.65e-4)
- ZMYM1: (potential, p 4.06e-4)
- ZNF141 (zinc finger protein 141): (potential, p 9.43e-4)
- ZNF169: (potential, p 2.46e-4)
- ZNF200: (potential, p 7.99e-4)
- ZNF202: (potential, p 4.38e-4)
- ZNF234: (potential, p 3.22e-4)
- ZNF253: (potential, p 9.08e-4)
- ZNF283: (potential, p 2.43e-4)
- ZNF326: (potential, p 1.30e-4)
- ZNF345: (potential, p 9.23e-5)
- ZNF383: (potential, p 7.24e-5)
- ZNF395: (potential, p 3.49e-4)
- ZNF420: (potential, p 1.73e-6)
- ZNF426: (potential, p 1.07e-4)
- ZNF431: (validated, p 4.75e-5)
- ZNF440: (potential, p 9.87e-4)
- ZNF443: (potential, p 6.72e-4)
- ZNF500: (potential, p 3.40e-5)
- ZNF529 (zinc finger protein 529): (potential, p 7.73e-5)
- ZNF552: (potential, p 1.02e-4)
- ZNF562: (potential, p 5.43e-4)
- ZNF565: (potential, p 4.03e-5)
- ZNF587: (potential, p 3.24e-4)
- ZNF607: (potential, p 2.08e-5)
- ZNF675: (potential, p 5.98e-4)
- ZNF695: (potential, p 4.02e-4)
- ZNF74: (potential, p 9.43e-7)
- ZNF771: (potential, p 4.06e-4)
- ZNF791: (potential, p 1.12e-4)
- ZNF792: (potential, p 1.06e-4)
- ZNF830: (potential, p 1.61e-4)
- ZNF846: (potential, p 6.22e-4)
- ZNF852 (zinc finger protein 852): (validated, p 1.05e-5)
- ZNF91 (zinc finger protein 91): (potential, p 3.35e-4)
- ZNHIT3: (potential, p 2.36e-6)
- ZRANB2: (potential, p 9.99e-4)
- ZSCAN12: (potential, p 3.56e-5)
- ZSCAN16: (potential, p 7.84e-7)
